regulation of vacuolar transport
Arabidopsis thaliana, Gene Ontology annotations

Any process that modulates the frequency, rate or extent of vacuolar transport.

Identifier: GO:1903335
Parent terms: is a regulation of intracellular transport
Regulates: regulates vacuolar transport
Aspect: biological process
Evidence codes: IGI genetic interaction

Genes annotated directly (2):
- EXT-like (hydroxyproline-rich glycoprotein family protein): acts upstream of or within, IGI with SPI PMID:29209342
- SPI (BEACH-DOMAIN HOMOLOG A1): acts upstream of or within, IGI with EXT-like PMID:29209342
